Organism: Rattus norvegicus
Source: Gene Ontology annotations
Aspect: biological process
Evidence codes: ISO sequence orthology; ISS sequence or structural similarity

Genes annotated directly (1):
- Hp1bp3 (heterochromatin protein 1, binding protein 3): involved in, ISS; ISO

GO term: regulation of nucleus size
Any process that modulates the size of the nucleus.
Identifier: GO:0097298
Synonyms: regulation of nuclear size; regulation of nuclear volume
Parent terms: is a regulation of cellular component size
